# MP_IMPAIRED_BEHAVIORAL_RESPONSE_TO_MORPHINE

Organism: Mus musculus
Source: MSigDB 2026.2.Mm, Mammalian Phenotype Ontology

decreased sensitivity to morphine resulting in a behavioral response, such as induced hyperactivity or stereotypic behavior, or increased dosage threshold for the appearance of the behavioral response

Members (10):
- Cnr1 (cannabinoid receptor 1)
- Drd3 (dopamine receptor D3)
- Oprl1 (opioid receptor-like 1)
- Tamalin (trafficking regulator and scaffold protein tamalin)
- Tacr1 (tachykinin receptor 1)
- Plat (plasminogen activator, tissue)
- Ppp1r1b (protein phosphatase 1, regulatory inhibitor subunit 1B)
- Oprm1 (opioid receptor, mu 1)
- Oprk1 (opioid receptor, kappa 1)
- Rgs4 (regulator of G-protein signaling 4)

Exact source: MP:0009757
